Disease: Blood basophil count (lab test)
Species: Homo sapiens
Database: DisGeNET, all sources
UMLS: C0200641
Class: Laboratory Procedure

Score 0.1 to 0.3 (272):
ABO, ACVR1B, ALOX15, ATF3, ATM, RERE, AUH, BAK1, BAX, BCL2, CA5A, CA11, RUNX1, CDK6, CEBPE, CCR3, ACKR2, COL1A1, CSF3, CSF3R, CYP8B1, DAP, DNMT1, DOCK3, E2F2,
LPAR1, ENSA, ERG, ETS1, EXT1, BPTF, FLI1, FLT3, FUT6, ACKR1, GC, GCKR, GGT5, GLB1, GPX4, GRB10, HBB, HHEX, HIP1, HLA-A, HLA-B, FOXA3, HNF4A, IRF8, IL4R,
IL5RA, CXCR2, INPP5D, IRAK2, ITGA4, JAK1, JAK2, LEPR, LIMK2, FADS1, LPO, LPP, SMAD3, MCL1, MAP3K11, AFF1, CD200, MPO, ABCC1, NCF4, DRG1, NFATC2, NFKB1, NPC1, TNFRSF11B,
P2RY2, PAK2, PLAUR, MAPK4, PSMD3, PTEN, PTPRC, PVT1, RAB5B, RAD51B, RASA2, RPN1, RREB1, RYR1, ATXN1, ATXN2, SCD, CCL24, SLC22A4, STAT6, TBX6, TNXB, ZBTB16, ZYX, BRD3,
FOSL1, GFI1B, VAMP8, S1PR4, CD164, TNFRSF10C, IL18RAP, IL18R1, IQGAP1, P4HA2, S1PR2, FADS2, PIGL, CREB5, FAM53B, N4BP1, PCDHA9, MAML1, ELMO1, NAALAD2, BCL2L11, SH2B3, RAD50, TRAP1, TNIP1,
IKZF1, EMC8, PCGF3, ABCA7, ARIH2, IFITM2, SLC12A7, HBS1L, HCP5, RBPMS, SP140, IKZF2, ANKRD26, CHSY1, ZNF365, MAST2, LARP4B, PLCL2, ZC3H7B, CLEC16A, MAU2, SIK3, ZFPM2, DSTYK, PNKD,
PTPN22, SETD2, C11orf21, PDZRN4, SLC25A24, EHD4, DELEC1, CRBN, KLF3, ZC3HC1, AZIN1, ASB2, SUFU, APBB1IP, AHI1, RCBTB1, PACC1, CHD7, PIGV, EXOC2, TRERF1, PCDHA13, PCDHA12, PCDHA11, PCDHA10,
PCDHA8, PCDHA7, PCDHA6, PCDHA5, PCDHA4, PCDHA3, PCDHA2, PCDHA1, OTOR, PRTFDC1, COQ8A, SPC25, RHBDD2, COG6, MARK4, HIVEP3, BACH2, THADA, MYO1G, ANAPC1, TNS3, MARCHF7, ATP13A3, KLF3-AS1, ATP8B4,
SPSB1, NDFIP1, VMP1, DOCK8, SHARPIN, FAM234A, BUD13, SLC45A3, UNK, EXOC3L2, PXYLP1, HELB, TADA2B, FNIP1, GLCCI1, NLRP3, NOSTRIN, RASGRP4, JAML, NOXRED1, CD200R1, WDR36, ZNF786, CCDC26, CD300LF,
ARK2N, NOL4L-DT, PLB1, CNTN4, TTLL11, C11orf65, ZFPM1, SPRED2, CCDC125, JMJD1C, CCDC162P, LINC01619, HECTD4, KANSL1, C20orf203, RUFY4, RAB37, UBAC2, LINC00299, CCDC18, MEIOSIN, ST20, EML6, CASC15, CARINH,
GGNBP1, MIR4435-2HG, MIR3936HG, FUT2BP, PDYN-AS1, D2HGDH, JAZF1-AS1, CADM3-AS1, KRABD1, SENCR, ST20-MTHFS, TPTE2P5, HLX-AS1, CRTC3-AS1, LINC01478, LINC01412, ZFPM2-AS1, LMNB1-DT, RERE-AS1, LINC01221, LINC02652, NCF4-AS1
